Organism: Homo sapiens
Source: GenCC gene-disease validity submissions

Genes (1):
- NANS (N-acetylneuraminate synthase): moderate (autosomal recessive, Ambry Genetics); strong (autosomal recessive, Labcorp Genetics (formerly Invitae)) PMID:27213289; supportive (autosomal recessive, Orphanet) PMID:27213289; strong (autosomal recessive, PanelApp Australia) PMID:7551156 PMID:8152878; 2 more

Disease: spondyloepimetaphyseal dysplasia, Genevieve type
Identifier: MONDO:0012495
